Relations of Homo sapiens FUOM in curated interaction databases, through Pathway Commons

FUOM interacts with AFDN (IntAct/BioGRID) [PMID 28514442]; DDX46 (IntAct/BioGRID) [PMID 28514442]; DUSP23 (BioGRID) [PMID 28675297]; EEA1 (IntAct/BioGRID) [PMID 28514442]; EEF1A2 (IntAct/BioGRID) [PMID 28514442, 33961781]; FRA10AC1 (IntAct/BioGRID) [PMID 28514442]; GOLGA3 (IntAct/BioGRID) [PMID 28514442]; GPALPP1 (IntAct/BioGRID) [PMID 28514442]; NUDCD1 (IntAct/BioGRID) [PMID 25036637]; PKN1 (IntAct/BioGRID) [PMID 28514442, 33961781]; PRRC1 (IntAct/BioGRID) [PMID 28514442]; PRRC2A (IntAct/BioGRID) [PMID 28514442]; PTPN7 (BioGRID) [PMID 28675297]; RBM27 (IntAct/BioGRID) [PMID 28514442]; RNF123 (IntAct/BioGRID) [PMID 28514442]; RPS27A (BioGRID) [PMID 33961781]; SAR1B (BioGRID) [PMID 33961781]; TAFA3 (IntAct/BioGRID) [PMID 28514442, 33961781]; TOMM34 (IntAct/BioGRID) [PMID 28514442, 33961781]; UBA52 (BioGRID) [PMID 33961781]; UBB (BioGRID) [PMID 33961781]; UBC (BioGRID) [PMID 33961781].